Organism: Homo sapiens
Source: miEAA, miRWalk GO mature

microRNAs (13):
hsa-miR-92a-3p, hsa-miR-124-3p, hsa-miR-22-3p, hsa-miR-16-5p, hsa-let-7b-5p, hsa-miR-3176, hsa-miR-375-3p, hsa-miR-221-3p, hsa-miR-26b-5p, hsa-miR-484, hsa-miR-30b-5p, hsa-miR-25-3p, hsa-miR-101-3p

microRNA set: GO0016081 synaptic vesicle docking involved in exocytosis
